diacylglycerol biosynthetic process (GO:0006651)
Mus musculus, miEAA, GO Annotations indirect mature

microRNAs (9):
mmu-miR-1192, mmu-miR-124-3p, mmu-miR-1264-3p, mmu-miR-26a-5p, mmu-miR-324-3p, mmu-miR-33-5p, mmu-miR-466l-3p, mmu-miR-495-3p, mmu-miR-669g
